# ZNF768 (zinc finger protein 768)

Organism: Homo sapiens
Source: ChEA3 tissue library, other lower GI
Content: genes co-expressed with the factor in samples of this tissue

Co-expressed genes (300):
KMT2B, ARHGDIA, CLUH, PITPNM1, TLE5, SCAMP2, SYMPK, FASTK, INF2, CAPN1, MAP2K2, MAF1, DPP9, TMEM259, PACS2, AP3D1, PPP2R1A, MYO1C, MED16, PPP1R37, CENPB, INTS11, CORO1B, MED25, SIGIRR,
BSG, CSNK1D, MKNK2, RHOT2, CFL1, ARFGAP1, LSR, RNPEPL1, TOM1, SHROOM1, CHMP1A, CNPPD1, GNB2, SSH3, FBXW5, SPATA20, MPST, PPP6R1, BAG6, SPPL2B, AP2A2, R3HDM4, EIF1, CDK10, BTBD2,
CTDSP1, WASF2, GRN, MAP2K7, PRKD2, CYTH2, FKBP8, ATP6V0C, EMC10, ARFGAP2, HGS, HM13, NUP62, SART1, OGFR, RBCK1, KIF12, UCKL1, PTPN18, RNF10, ATXN7L3, DNAJB2, EIF3C, SCAF1, UBXN6,
TBC1D10B, NAPA, GALE, GPX4, SLC38A10, EPN1, GPR108, ATP13A1, CDC34, ULK3, ZNF598, PAK4, SLC27A4, SIRT7, LYPLA2, RALY, GET4, SUPT5H, CHKB, TBC1D2, POR, AUP1, FAM234A, RAB11B, PLEKHM2,
UQCRC1, FLOT1, LMAN2, UBE2J2, TECPR1, USF2, RANBP3, SSU72, GUK1, CDIPT, TRABD, BRI3, GNAI2, GSDMD, HYAL2, RBM10, REXO1, CDC37, FAM193B, DDX54, HDAC11, FBXW4, PRR14, HSF1, NADK,
GIGYF1, FAM50A, NR1H2, RELA, LTBR, PFKL, SELENOO, BAP1, TRIP10, VAMP2, RTKN, AXIN1, CLCN7, MTATP6P1, PPP4C, MBD3, RAB11FIP3, CLPTM1L, SCRIB, EDF1, SHARPIN, CLTB, DCTN1, NMT1, CNKSR1,
TRIR, FZR1, RHOC, VAT1, SMARCA4, SORBS3, PRKCSH, BRD4, WBP2, TPI1, ANKRD11, WDR13, LMF2, SCAMP4, C1orf159, AGPAT2, DDX56, PNPLA6, RABL6, ZBTB7A, CC2D1A, TST, ARPC1B, PTPN23, SF3B2,
TBC1D17, SMARCC2, ARAF, MBD6, CLDN3, CISD3, MCRS1, GTPBP6, PNPLA2, RERE, SCYL1, GSK3A, MAP3K11, PTOV1, GTF3C5, PGLS, CRTC1, RAB5C, GPX1, HMG20B, DMWD, TMUB1, SH3GL1, CLDN4, HDAC1,
SLC25A39, LAMA5, HDAC10, OAZ1, MED22, RNF40, GPRC5C, ANXA11, KDM4B, EXD3, RP5-1187M17.10, CLASRP, TUFM, PTGES2, CPTP, GATD1, MVD, UBTF, PKN1, CCDC92, HAGH, GSTP1, NSMF, MVP, LLGL2,
ACADVL, CDK2AP2, CST3, SRRT, GDI1, PPP1CA, SYVN1, TMC4, DDX27, JPT1, ARF1, MFSD12, NELFB, SF3B4, PLIN3, KLHDC4, CD151, TCF25, PLXNA3, SMPD1, CTDNEP1, CD63, IDH2, TAGLN2, THOP1,
H1-0, PILRB, ATG4B, NUPR1, STRN4, POLRMT, MED15, TMEM129, PPP6R2, ZNF444, ARFIP2, SNX15, UBE2M, PLEKHJ1, DNM2, SLC25A6, BTBD6, ACTMAP, NFIC, MUM1, TAFAZZIN, METTL26, SLC75A1, RNF167, SLC35C1,
PRPF6, ABCC3, ORAI1, SERINC2, MOB3A, BCAM, GAS6, CAPZB, FHIP2B, ARVCF, IVD, MIDN, PPP1R11, NAPRT, PTBP1, MTG2, PRR22, INO80E, SLC52A2, DGCR2, DDRGK1, ABCA7, CDK11B, SPATA2L, EIF5A
